Organism: Mus musculus
Source: miEAA, GO Annotations indirect mature

microRNAs (3):
mmu-miR-34b-5p, mmu-miR-7b-5p, mmu-miR-425-5p

microRNA set: negative regulation of relaxation of smooth muscle (GO:1901081)
